Organism: Mus musculus
Source: Enrichr library MGI Mammalian Phenotype 2017
Set type: genes associated with a phenotype

Genes (9):
- CCL13
- Eps8 (EGFR pathway substrate 8)
- Faah (fatty acid amide hydrolase)
- Gabrb1 (gamma-aminobutyric acid type A receptor subunit beta 1)
- Gpr26 (G protein-coupled receptor 26)
- Prkcg (protein kinase C, gamma)
- Slc29a1 (solute carrier family 29 (nucleoside transporters), member 1)
- Slc6a1 (solute carrier family 6 (neurotransmitter transporter, GABA), member 1)
- Trpv1 (transient receptor potential cation channel, subfamily V, member 1)

Set: MP:0001987 alcohol preference
